# neuron apoptotic process

Organism: Mus musculus
Source: Gene Ontology annotations
Aspect: biological process
Evidence codes: IBA biological aspect of ancestor; IDA direct assay; IEA electronic annotation; IGI genetic interaction; IMP mutant phenotype; ISO sequence orthology; ISS sequence or structural similarity

Any apoptotic process in a neuron, the basic cellular unit of nervous tissue. Each neuron consists of a body, an axon, and dendrites. Their purpose is to receive, conduct, and transmit impulses in the nervous system.

Genes annotated directly (67):
- Aatk (apoptosis-associated tyrosine kinase): acts upstream of or within, IDA PMID:11314040 | involved in, IBA
- Aifm1 (apoptosis-inducing factor, mitochondrion-associated 1): acts upstream of or within, IGI with Apaf1 (occurs in CNS neuron (sensu Vertebrata); occurs in cerebral cortex) PMID:15703386
- Apaf1 (apoptotic peptidase activating factor 1): acts upstream of or within, IGI with Cops4 (occurs in CNS neuron (sensu Vertebrata); occurs in cerebral cortex) PMID:15703386
- App (amyloid beta precursor protein): acts upstream of or within, IGI with Psen1 PMID:16478525 | involved in, IEA
- Arsg (arylsulfatase G): acts upstream of or within, IMP PMID:26975023
- Atm (ataxia telangiectasia mutated): acts upstream of or within, IGI with Lig4 PMID:11248063
- Bax (BCL2-associated X protein): acts upstream of or within, IMP PMID:10479688; IMP PMID:10618441; IGI with Bcl2 PMID:10762311; IMP PMID:11226327; 6 more
- Bcl2 (B cell leukemia/lymphoma 2): acts upstream of or within, IGI with Bax PMID:10762311; IMP (occurs in neuron; occurs in cervical ganglion) PMID:7546744
- Bcl2l1 (BCL2-like 1): acts upstream of or within, IGI with Casp3 PMID:10618441; IMP PMID:10618441
- Bnip3 (BCL2/adenovirus E1B interacting protein 3): involved in, ISS; ISO; IEA
- Bok (BCL2-related ovarian killer): acts upstream of or within, IDA PMID:9535847
- Casp3 (caspase 3): acts upstream of or within, IMP PMID:10479688; IGI with Bcl2l1 PMID:10618441; IMP PMID:10618441; IMP (occurs in peripheral nervous system) PMID:11549719; 2 more
- Casp7 (caspase 7): acts upstream of or within, IDA (occurs in neuron) PMID:15231831
- Cdk5 (cyclin dependent kinase 5): acts upstream of or within, IMP PMID:17591690 | involved in, IBA; ISO; IEA
- Col6a1 (collagen, type VI, alpha 1): acts upstream of or within, IDA PMID:21459131 | involved in, IEA
- Col6a2 (collagen, type VI, alpha 2): acts upstream of or within, IDA PMID:21459131 | involved in, IEA
- Col6a3 (collagen, type VI, alpha 3): acts upstream of or within, IDA PMID:21459131
- Diablo (diablo, IAP-binding mitochondrial protein): acts upstream of or within, IDA PMID:14623868 | involved in, IBA
- Dipk1c (divergent protein kinase domain 1C): acts upstream of or within, IMP PMID:35858575
- Elp6 (elongator acetyltransferase complex subunit 6): acts upstream of or within, IMP PMID:30097576
- Enpp1 (ectonucleotide pyrophosphatase/phosphodiesterase 1): involved in, IMP (part of spinal cord development; part of central nervous system myelination; part of axon regeneration) PMID:21935678
- Epg5 (ectopic P-granules 5 autophagy tethering factor): acts upstream of or within, IMP PMID:31628468
- Fam162a (family with sequence similarity 162, member A): involved in, IDA PMID:15082785; IDA PMID:17316997; IBA
- Fas (Fas cell surface death receptor): acts upstream of or within, IMP (occurs in CNS neuron (sensu Vertebrata); occurs in brain) PMID:20530871
- Fmc1 (formation of mitochondrial complex V assembly factor 1): acts upstream of or within, IMP (occurs in substantia nigra) PMID:29371327
- Gapdh (glyceraldehyde-3-phosphate dehydrogenase): involved in, ISS
- Gba1 (glucosylceramidase beta 1): acts upstream of or within, IMP PMID:17954912; IMP PMID:18346921
- Gmppa (GDP-mannose pyrophosphorylase A): acts upstream of or within, IMP PMID:33755596
- Gpx1 (glutathione peroxidase 1): acts upstream of or within, IMP (occurs in brain) PMID:11579147
- Kcnj8 (potassium inwardly-rectifying channel, subfamily J, member 8): acts upstream of or within, IMP PMID:29540778; IMP PMID:30315808
- Kcnq2 (potassium voltage-gated channel, subfamily Q, member 2): acts upstream of or within, IMP PMID:20885443
- Kcnq3 (potassium voltage-gated channel, subfamily Q, member 3): acts upstream of or within, IMP PMID:20885443
- Lig4 (ligase IV, DNA, ATP-dependent): acts upstream of or within, IGI with Atm PMID:11248063
- Lonrf2 (LON peptidase N-terminal domain and ring finger 2): acts upstream of or within, IMP PMID:37474791 | involved in, IBA
- Map3k5 (mitogen-activated protein kinase kinase kinase 5): involved in, IMP PMID:12050113; IBA
- Mfsd8 (major facilitator superfamily domain containing 8): acts upstream of or within, IMP PMID:27654426
- Minar2 (membrane integral NOTCH2 associated receptor 2): acts upstream of or within, IMP PMID:32954300
- Mir124a-1 (microRNA 124a-1): acts upstream of or within, IGI with Mir124a-2 PMID:21857657
- Mir124a-2 (microRNA 124a-2): acts upstream of or within, IGI with Mir124a-1 PMID:21857657
- Ncstn (nicastrin): acts upstream of or within, IMP PMID:19494151
- Ndp (Norrie disease (pseudoglioma) (human)): acts upstream of or within, IDA PMID:29715368
- Ndufs4 (NADH:ubiquinone oxidoreductase core subunit S4): acts upstream of or within, IMP PMID:25652399
- Ngf (nerve growth factor): acts upstream of or within, IMP PMID:14623868 | involved in, ISO
- Nlrp1a (NLR family, pyrin domain containing 1A): involved in, ISS; ISO
- Npr2 (natriuretic peptide receptor 2): involved in, IMP PMID:29501420
- Oxr1 (oxidation resistance 1): acts upstream of or within, IMP PMID:26668325
- Pigt (phosphatidylinositol glycan anchor biosynthesis, class T): acts upstream of or within, IDA PMID:16516892
- Polb (polymerase (DNA directed), beta): acts upstream of or within, IGI with Trp53 PMID:15485914
- Pou4f3 (POU domain, class 4, transcription factor 3): acts upstream of or within, IMP PMID:9735355
- Psen1 (presenilin 1): acts upstream of or within, IGI with App PMID:16478525
- Rb1 (RB transcriptional corepressor 1): acts upstream of or within, IMP (occurs in central nervous system) PMID:11549719; IMP (occurs in peripheral nervous system) PMID:11549719; IMP (occurs in neuron; occurs in sensory ganglion) PMID:7958874
- Scn2a (sodium channel, voltage-gated, type II, alpha): acts upstream of or within, IMP PMID:10827969
- Siah1a (siah E3 ubiquitin protein ligase 1A): involved in, ISS; ISO; IEA
- Siah1b (siah E3 ubiquitin protein ligase 1B): involved in, ISS; ISO
- Slc1a1 (solute carrier family 1 (neuronal/epithelial high affinity glutamate transporter, system Xag), member 1): involved in, IMP PMID:27040821
- Spg11 (SPG11, spatacsin vesicle trafficking associated): acts upstream of or within, IMP (occurs in brain) PMID:28237315
- Tgfb1 (transforming growth factor, beta 1): acts upstream of or within, IDA PMID:29715368
- Tnfrsf21 (tumor necrosis factor receptor superfamily, member 21): involved in, IMP PMID:23559013; IBA
- Trp53 (transformation related protein 53): acts upstream of or within, IGI with Polb PMID:15485914; IMP PMID:17591690
- Trp63 (transformation related protein 63): acts upstream of or within, IMP (occurs in autonomic neuron; occurs in sympathetic ganglion) PMID:16337913
- Trpc5 (transient receptor potential cation channel, subfamily C, member 5): involved in, IMP PMID:32110987
- Tuba1a (tubulin, alpha 1A): involved in, IMP PMID:21875651
- Usp53 (ubiquitin specific peptidase 53): acts upstream of or within, IMP (occurs in auditory hair cell) PMID:26609154; IMP (occurs in cochlear outer hair cell) PMID:26609154
- Vps54 (VPS54 GARP complex subunit): involved in, IMP PMID:20558160; IMP PMID:32345721
- Xiap (X-linked inhibitor of apoptosis): acts upstream of or within, IMP PMID:14623868
- Zfp110 (zinc finger protein 110): involved in, IMP PMID:15668238; IMP PMID:16252010
- Zfp212 (Zinc finger protein 212): acts upstream of or within, IMP (occurs in Purkinje cell; occurs in cerebellum) PMID:34815492

Genes annotated directly: involved in, ISO (7):
Cit Ctsb Hspa4 Nlrp1b Ptges3 Sirt1 Vegfa

Genes annotated directly: involved in, IEA; ISO (4):
- Atn1 (atrophin 1)
- Erbb3 (erb-b2 receptor tyrosine kinase 3)
- Nae1 (NEDD8 activating enzyme E1 subunit 1)
- Ngfr (nerve growth factor receptor (TNFR superfamily, member 16))

Genes annotated directly: involved in, ISO; IEA (4):
- Crh (corticotropin releasing hormone)
- Grik2 (glutamate receptor, ionotropic, kainate 2 (beta 2))
- Htra2 (HtrA serine peptidase 2)
- Prnp (prion protein)

Further genes annotated to more specific terms (9):
Adarb1, Akt2, Atf2, Daxx, Elk1, Fadd, Nr3c1, Parp2, Tmtc4

Identifier: GO:0051402
Synonyms: apoptosis of neuronal cells; apoptosis of neurons; neuron programmed cell death by apoptosis; neuronal cell apoptosis; neuronal cell programmed cell death by apoptosis; programmed cell death of neuronal cells by apoptosis
Parent terms: is a apoptotic process
Child terms with annotated genes: neuron intrinsic apoptotic signaling pathway in response to oxidative stress (2); motor neuron apoptotic process (8); retinal rod cell apoptotic process (1); hippocampal neuron apoptotic process (3); outer hair cell apoptotic process (1)
